# positive regulation of nuclear cell cycle DNA replication

Organism: Saccharomyces cerevisiae S288C
Source: Gene Ontology annotations
Aspect: biological process
Evidence codes: IBA biological aspect of ancestor; IDA direct assay; IMP mutant phenotype

Any process that activates or increases the frequency, rate or extent of the DNA-dependent DNA replication that occurs in the nucleus of eukaryotic organisms as part of the cell cycle.

Genes annotated directly (2):
- DBF4 (protein serine/threonine kinase activating protein DBF4): involved in, IBA
- CDC28 (cyclin-dependent serine/threonine-protein kinase CDC28): involved in, IMP PMID:12783856; IDA PMID:14747467; IMP PMID:14747467; IMP PMID:4580573

Further genes annotated to more specific terms (2):
- FKH1 (forkhead family transcription factor FKH1)
- FKH2 (forkhead family transcription factor FKH2)

Identifier: GO:0010571
Synonyms: positive regulation of DNA replication involved in S phase; positive regulation of DNA replication involved in S-phase
Parent terms: is a regulation of nuclear cell cycle DNA replication; is a positive regulation of cell cycle process; is a positive regulation of DNA-templated DNA replication
Regulates: positively regulates nuclear DNA replication
Child terms with annotated genes: positive regulation of mitotic cell cycle DNA replication (3)
